KRT8 (Homo sapiens): relations recorded in MSigDB transcription factor motif sets

KRT8 has its expression controlled by BACH1; JUN; MYOD1; NHLH1; TCF3; ZEB1.